# embryonic pattern specification

Organism: Arabidopsis thaliana
Source: Gene Ontology annotations
Aspect: biological process
Evidence codes: IBA biological aspect of ancestor; IDA direct assay; IGI genetic interaction; IMP mutant phenotype

The process that results in the patterns of cell differentiation that will arise in an embryo.

Genes annotated directly (13):
- AT5G04810 (pentatricopeptide (PPR) repeat-containing protein): acts upstream of or within, IDA PMID:29687222; IMP PMID:29687222 | involved in, IBA
- BOB1 (HSP20-like chaperones superfamily protein): acts upstream of or within, IMP PMID:19648297
- DCL1 (dicer-like 1): acts upstream of or within, IMP PMID:8787738
- DRNL (DORNROSCHEN-like protein): acts upstream of or within, IMP PMID:17376809
- ESR1 (Integrase-type DNA-binding superfamily protein): acts upstream of or within, IMP PMID:17376809 | involved in, IBA
- GN (sec7 domain-containing protein): acts upstream of or within, IMP PMID:8020095
- IAA12 (AUX/IAA transcriptional regulator family protein): acts upstream of or within, IMP PMID:10068632
- PAS1 (FKBP-type peptidyl-prolyl cis-trans isomerase family protein): acts upstream of or within, IMP PMID:20145257
- PHV (Homeobox-leucine zipper family protein / lipid-binding START domain-containing protein): acts upstream of or within, IGI with ESR1 PMID:17376809
- TOZ (Transducin family protein / WD-40 repeat family protein): acts upstream of or within, IMP PMID:17616738
- TTA1 (class I heat shock protein, putative (DUF1423)): acts upstream of or within, IGI with TTA2 PMID:22378640 | involved in, IBA
- TTA2 (fibronectin type III domain protein (DUF1423)): acts upstream of or within, IGI with TTA1 PMID:22378640 | involved in, IBA
- WOX2 (WUSCHEL related homeobox 2): acts upstream of or within, IMP PMID:14711878 | involved in, IBA

Further genes annotated to more specific terms (13):
AT1G10717, AT1G10745, AT1G10747, emb2746, GRV2, MP, PIN7, RPK1, RPK2, SRD2, VPS46.1, VPS46.2, WRKY2

Identifier: GO:0009880
Parent terms: is a pattern specification process; part of embryo development
Child terms with annotated genes: embryonic axis specification (15)
